# oxybuprocaine

Organism: Homo sapiens
Source: DrugCentral

Targets (4):
- SCN10A (sodium voltage-gated channel alpha subunit 10): blocker; mechanism of action; ion channel
- SCN1A (sodium voltage-gated channel alpha subunit 1): blocker; mechanism of action; pIC50 5.54; ion channel
- SCN2A (sodium voltage-gated channel alpha subunit 2): blocker; mechanism of action; pIC50 5.54; ion channel
- SCN3A (sodium voltage-gated channel alpha subunit 3): blocker; mechanism of action; pIC50 5.54; ion channel
